Organism: Homo sapiens
Source: Harmonizome dataset DepMap CRISPR Gene Dependency
Set type: cell line
Association: gene-cell line associations by sensitivity of cell line to gene knockdown
Measurement: relative cell proliferation

Genes (938):
NKX6-1, ZDHHC3, CC2D2B, TCIM, THBS1, FAM131A, RASSF6, ISM1, CCDC40, CDR2, TMCC2, LNPK, GDF7, KAZALD1, LIPF, TECRL, SMYD2, SIX2, MBLAC2, SGSM3, GUCY2C, GPSM1, SCCPDH, TMEM43, OR52J3,
MAGEB10, C9, OR51B5, C2CD4A, TCEA2, CKB, TMEM132B, B3GNT9, FBXL14, TMEM108, ART1, APLNR, TBC1D4, DBX2, NCS1, CDKL5, SPACA1, ZNF764, BCAT2, WDFY2, DCAF17, SFXN5, ZIC1, VWC2L, FZD6,
CCDC169, CXCL16, GATA5, CCNI2, HHIP, LMAN1L, ONECUT3, FAM124B, DTNBP1, HLCS, RAD51AP2, CCDC91, SPINK9, ZNF580, DIPK1B, SPTSSB, RAB3D, EHD4, FTL, RNF151, CRISPLD1, TICAM1, LHFPL6, CDC50B, NRN1L,
ACOT2, REPS2, DLC1, FAM162B, DEFB110, CNNM3, KCNJ3, SOCS7, CIC, TRIM5, EEF1AKMT4, SERTM1, RNF10, NLK, AMDHD1, PDP1, TRDN, HARBI1, ITGA4, KCNG4, OR4B1, CA5B, TNNI3K, KIFC2, EPB41L1,
SDF2, SLC15A4, MARCKS, HPS5, OR52B2, UNC5C, LIPG, OR8D1, TSPYL2, CXCL17, ULBP3, MYH14, GPR150, NIPSNAP3B, HS3ST3A1, CFAP206, MADCAM1, EIF2AK3, TTC9, ICAM3, PCDHA12, PBOV1, RNF224, SLC44A2, ASCL1,
PSORS1C1, CNBD1, USP13, PRDM6, C8B, WFDC3, MGARP, CYP20A1, DPP7, GAA, GABRD, SH3TC1, WDR17, SRGAP3, CROT, CNN3, ALB, TMEM145, COL5A2, RS1, TRPM4, TTC33, SPRY4, VAMP4, ZNF44,
NOCT, ARRB1, MTFP1, SLC30A1, ANGPTL6, RGCC, ADAMTS20, TMEM184B, ARHGEF25, HOXA4, CLDN5, GON7, ZPBP, CPTP, BORCS7, ARK2C, SLC31A2, CDK5R2, DZANK1, EIF4EBP1, ADCY2, RASD1, NR0B2, GLRX2, PDZRN3,
FBXO47, TMEM178A, SNX5, RNF125, SYCE1L, PCDHB15, ANGPTL7, TMEM63A, PJA2, TSPEAR, PDK3, RINL, TRIM38, SIGLEC1, PON1, CRYM, OPRK1, ARC, ZSWIM3, OTUD1, CD274, METTL27, TRMT2B, FAM151B, PRPSAP2,
CALR3, SFT2D3, OOSP2, DPP8, SLC25A20, OR8B4, TPO, RNF157, KCNK12, PWWP3B, SLC6A9, SALL2, RAB15, ETNK2, ZNF282, HAGHL, H1-0, CES4A, OR1L1, LRRC1, ZC4H2, GARIN1A, TREX1, FOS, OR51L1,
SOX8, CLEC2L, MVB12B, ADCK2, SEMA4F, KCTD4, LEPR, ATP2B4, SDF2L1, PIGN, USP44, BRSK1, STRN4, MID2, PLS1, UBAP1L, RNPEP, TXNDC12, HYI, TSPAN7, EFHC1, C1orf216, PLEKHO1, CD8A, SH2D2A,
CYREN, LAMC1, GNA14, PRRT1, TRPC6, BAIAP2, XIRP2, EFNB3, RTBDN, GAL3ST4, BTBD17, KCNE1, LIMS2, SLC16A7, HAVCR1, DAOA, TAAR5, KCNMA1, UNC5D, SCP2D1, STK31, ACTRT3, TNR, BEX4, MANSC1,
TMEM186, XK, SOX2, NDEL1, FMOD, UCP2, POU4F1, AKAP12, JAK3, TMEM101, NFATC4, SH3D19, DHX58, RASL10A, TDRD3, ZBTB45, EID2, ANGPTL8, BCAS3, PEBP4, TYROBP, STX10, NPTXR, C16orf46, CNOT6L,
H4C2, ALOX12, KHDC4, CDKN3, PCDHGC3, MASP1, RAB11FIP5, IFIH1, INSM1, TMEM216, TTPAL, BHLHE23, SLC28A1, PNOC, ANKRD34A, RIN1, PCDHGA10, MTDH, L1CAM, OSGEPL1, TEKT2, NLN, DIO2, CSPG5, RNF141,
RDH10, SOD3, NSMF, PAEP, PKIA, ZG16B, GARIN5A, DPF3, TEX14, ZNF280A, AMFR, MAMSTR, ENO2, ZNF747, TSC22D1, OR10J1, KRT4, NME5, PLD6, HID1, KIF13A, C16orf95, SLC22A5, HENMT1, PTGS2,
LRRC34, ADRB2, MTCP1, TMEM151B, CDC42BPB, MPPED2, SLC25A14, HSD17B14, AP1G2, EDAR, KLHL14, KRTAP10-5, RITA1, VKORC1, STEAP1, ZBED3, CATSPERB, H3C12, NPHS1, DCAF8L2, KCNE5, MTHFS, CAPS, LRRC8D, THSD1,
TF, ZNF260, KLF2, FYB2, DDIT4L, ARSH, CCDC90B, KIF3C, SLC26A9, OR5T1, SLC5A7, TM4SF5, ARHGAP8, TMEM223, PRMT6, PGM2, SEPTIN8, APAF1, ZNF225, TIMM21, NPR2, PRDM8, TMEM225, CHKB, ATOSA,
LILRA2, HPGDS, NAGS, CBLN1, SLC6A12, MYG1, PCDHA3, ZNF18, MS4A5, TFF2, ZNF628, MFSD11, KIF1C, CBLN2, RCOR3, STAU2, CHM, CDKN2A, ZBED2, MICALL2, SOST, TCEAL8, SLC34A1, SNX2, KCNC4,
SCYL3, CPLX4, PDCD4, MAP1A, LANCL1, SLC35E3, MSC, EPHB1, APOOL, MSRA, TFAP2B, SLC29A2, RAP2A, ANKZF1, RIN3, COL16A1, DMAC2L, ENDOG, CMBL, CYBB, MTCL1, TFPI2, C4orf36, SOX18, ABHD16B,
MAP6D1, UBR3, H4C3, IL2RB, ABLIM1, FBXL17, ZNF578, KRTAP10-3, TAS2R31, NR5A1, SLC9A3, SKAP1, SLX4IP, HTRA1, MFHAS1, PXK, CAPZA3, CLEC5A, UPB1, VPREB3, CLDN19, SPRED1, ZNF414, ZNF474, STPG1,
DNAJB1, KASH5, PRSS35, ITIH1, KRT5, RAB28, PCDHB6, C1QL3, ADD3, H3C1, DEFB135, CITED4, MRAP2, TNNC2, GPRC5D, TMEM54, EPB41L5, OR10G7, MUC22, EFCC1, AHSG, OR5H6, SRMS, USP43, TRAF4,
LRRC42, GPR84, KRTAP20-2, DNAJC5B, KCNN1, TMPRSS11A, STEAP1B, CRY2, KCNE3, OR10H3, NOTO, CDON, ARL14, MINDY3, RLN2, MSRB1, MAP6, GABRR2, IGDCC4, DRC11, DUOXA2, LZTS1, TMEM38A, ATF6B, PHKA1,
LHPP, CCDC68, UBAC2, SDHAF1, SLCO4A1, LRRC71, IVL, FBXO6, STUB1, ZNF438, ATP5IF1, FHDC1, CHRM1, GOLGB1, AIF1L, S100A16, XIRP1, SOS2, MGST2, MXI1, DUSP2, HSPA6, RGMA, CFAP46, HSPB6,
GCNT3, JAKMIP1, TRPV1, PPP1R3G, PROCA1, ZNG1A, CLDN12, UNC13D, ISX, GNG10, TMEM88, TYK2, RPRD1A, CRLF1, PCDHA6, ERRFI1, FAM20A, FYRD1, PON2, ZNF610, TNIP3, H2AC25, CNGB1, ATP10A, PXMP4,
RTL6, PLXDC1, FUOM, LYL1, NXN, GRIA1, BMX, OR4F6, APOL3, ISYNA1, SETD6, ZSWIM8, RAG1, TRIM56, IDO1, MAGED1, CYB5R1, GBGT1, PTS, ZNF837, MT1X, CCNB2, RAMP1, FHL3, MIB1,
LRTM1, PI4K2B, CPXM1, TDRP, AQP3, RHOV, TPK1, FRZB, S100Z, MMP24, CUZD1, LMO1, NKX2-8, CCL25, OAZ1, FAM186A, CLRN3, SRRD, ADAMTS4, OR10H5, OPTC, KRTAP8-1, GABARAPL2, ZDHHC1, LRRC24,
KIF13B, CST6, KMT2B, DIPK1C, STARD3, MSTN, ZNF540, OR52I1, LOXL1, ASIC4, SLC4A11, VEGFD, CACHD1, BMP8A, TMEM163, FAM219B, PRR15, SAAL1, ARL8B, GZMA, NTF3, FAM234A, RBM43, OR5AS1, FAM47E,
ESM1, CASTOR1, SERPINB7, ARHGDIA, GM2A, PCED1B, NTMT2, LIPT2, DERL3, VSIG10, SCT, MYLK, GLIS2, KRT81, ACAP2, FEV, ALKAL1, EFEMP1, MT1H, GOLGA2, SLC41A2, LIMD1, CAMKMT, BARX2, GJA5,
RBMXL3, SMARCD3, PCDHB11, HNRNPA0, LILRA4, AEBP1, MAP7D1, IRF2BP1, MAPK8IP3, TLR1, PROK2, C3orf22, EPHA7, MMD2, CTXN1, ZNF567, AWAT1, A3GALT2, CDK20, ZC2HC1C, TMX4, EDIL3, CLEC4F, KLHDC7A, LGALS8,
KCTD13, BARHL2, LPCAT3, NAA38, ALKBH3, FBXL2, TBX5, CCDC182, SLC15A1, ZBTB26, MC4R, OVCA2, IRAK2, DOCK9, TSHB, SLC10A5, OR2L13, CACNG6, KRTAP19-6, LUM, ISLR2, PLS3, MBD2, UBE2QL1, LGI2,
ELOVL1, MXRA5, DNAJC16, STAB2, ZNF671, APOBR, ODF1, PFKFB1, CDSN, OR52K1, CYP2J2, BBX, SLC1A6, AKAP7, STXBP6, DYNC2H1, QTMAN, PCDHA4, TMEM138, LRAT, SIPA1L3, FHIP2B, PDGFB, PROC, CT47B1,
FBP1, MARCHF3, AADACL3, MFSD8, ZNF439, PAXX, AGXT, FGD6, IER5L, H1-6, DCBLD1, H4C7, FUBP3, DHRS12, OR2A5, TPM1, SIKE1, CADPS2, IGFLR1, LYZL6, CABP7, MARCHF9, ACAP3, SDC3, ZNF528,
SH2D1B, HOXB6, H1-8, FLRT1, FZD9, PDE6B, PCLO, TOMM20L, L3MBTL1, NPHP4, LGALS4, CCL4, SLITRK6, KRT37, NEIL2, PEX7, TMEM91, P2RY12, BTRC, DAP, ARG1, FAM187B, NR0B1, PAH, PABIR3,
CPNE4, SNAP29, IZUMO2, PITX3, PIK3C2G, SCGB2A1, PCDHAC1, NFKBID, OR8K1, NDUFS3, EVC, OR1A2, ZDHHC18, KLK1, DHRS7, SERPINB9, SSTR3, ZDHHC24, GATD1, PTCHD4, TCIRG1, SLC35D2, WDR38, ART3, MYPOP,
RAB3A, EPHA5, WNT2B, SLCO1B3, EPCAM, VRK3, SORBS1, HS3ST2, ACHE, WFIKKN1, MAGEB16, CLIC3, BICRA, KCNA7, SGPP1, DYNLT5, RTL8B, OR2A12, ACYP1, STIMATE, NCCRP1, CLDN17, HKDC1, KRT20, RANBP17,
CCDC146, API5, ODAD3, TP53TG5, LYPLAL1, IRS2, ZNF511, GOLGA6B, PROSER2, HNRNPUL2, DUXA, PSAPL1, PHF21A, NCAN, CREB5, STK3, TGFBR3L, HOXA6, SHISA3, ZFP36L2, STARD3NL, PRTG, TCF21, CDS1, LMO7,
NAA30, TM4SF4, REM1, SAGE1, UBXN10, VWA7, ZNF180, DMRT3, NAGPA, BIN1, GRM4, RBAK, SH3BP5L, TBC1D10C, PALM3, RIPPLY3, C10orf90, BMP7, CST11, TBPL1, BMAL2, SP7, PNPLA5, SIDT2, H2AC11,
LVRN, PCNX3, ACADS, TMEM252, FLOT1, TRPA1, TMEM202, SPMIP3, TESMIN, AK9, FEZ2, CSMD1, UBE2E3, GDA, BRSK2, NUDT9, SELENOH, MORC4, TMEM185A, DBNDD2, IRGQ, RTL5, EPHB4, WDR4, TINAGL1,
GLA, MYL7, PDXP, HROB, FBN3, RBM38, SCARF1, ABCB1, CTNNAL1, SMOC1, MYO9B, C11orf65, GDF10

Set: ECC4
Rectal Adenocarcinoma cell line (Cancer Dependency Map)
Link: https://depmap.org/portal/cell_line/ACH-002024
